Disease: multinucleated neurons, anhydramnios, renal dysplasia, cerebellar hypoplasia and hydranencephaly
Species: Rattus norvegicus
Database: Rat Genome Database disease ontology annotations
Description: A syndrome that is characterized by severe hydranencephaly with almost complete absence of the cerebral hemispheres, which are replaced by fluid, relative preservation of the posterior fossa structures, and renal dysplasia or agenesis and has material basis in autosomal recessive homozygous mutation in the CEP55 gene on chromosome 10q23.
Identifier: DOID:0080327
Synonyms: hydranencephaly with renal aplasia-dysplasia; MARCH; MULTINUCLEATED NEURONS-ANHYDRAMNIOS-RENAL DYSPLASIA-CEREBELLAR HYPOPLASIA-HYDRANENCEPHALY SYNDROME
Parent terms: is a autosomal recessive disease; is a syndrome; is a hydranencephaly; is a kidney disease
Evidence codes: ISO sequence orthology

Genes annotated directly (1):
- Cep55 (centrosomal protein 55): ISO from OMIM; ISO from ClinVar PMID:25741868
